PMC5289288 F1
Homo sapiens, Enrichr library PFOCR Pathways 2023

Study: PMC5289288
Set type: genes read from a pathway figure of a published paper
Resource: https://pfocr.wikipathways.org/

Genes (26):
IGH, NFYA, ENTPD1, ANXA2, KRT17, SERPINB1, TPSAB1, CTSL, SERPINB1A, ACTB, SERPINB5, CREB3, AKT2, ALDOA, GFAP, KRT15, CTSV, F9, AGT, GNA12, HSPD1, TPSB2, KRT10, KRT14, TUBB,
PKM
